Cell type: Basophil, Lung
Species: Homo sapiens
Database: CellMarker 2.0
Cell Ontology: CL:0000767
Papers: Identification and partial characterization of a unique marker for human basophils. Journal of immunology (Baltimore, Md. : 1950) 1995 (PMID 7759888)
Tissue: Lung
Condition: normal

Marker genes (1):
- CCR5 (C-C motif chemokine receptor 5): reported as CD195; experiment (PMID 7759888)
